TFDP2
Homo sapiens, miEAA, NPInter mature

microRNAs (20):
hsa-miR-1249-3p hsa-miR-138-2-3p hsa-miR-15b-5p hsa-miR-16-1-3p hsa-miR-193b-3p hsa-miR-195-3p hsa-miR-21-3p hsa-miR-378a-5p hsa-miR-378d hsa-miR-378e hsa-miR-378i hsa-miR-422a hsa-miR-424-5p hsa-miR-485-3p hsa-miR-489-3p hsa-miR-497-3p hsa-miR-6088 hsa-miR-665 hsa-miR-6884-5p hsa-miR-9-5p
